Organism: Arabidopsis thaliana
Source: Gene Ontology annotations
Aspect: biological process
Evidence codes: IBA biological aspect of ancestor; IEA electronic annotation; TAS traceable author statement

Genes annotated directly (3):
- ADK1: involved in, IEA
- ADK2 (adenosine kinase 2): involved in, IEA
- APT1 (adenine phosphoribosyl transferase 1): involved in, TAS PMID:23658065; IBA; IEA

Genes annotated directly: involved in, IBA; IEA (4):
APT3, APT4, APT2, APT5

GO term: AMP salvage
The chemical reactions and pathways resulting in the formation of adenosine monophosphate (AMP) from derivatives of it (either adenine, ADP or adenosine 3',5'-bisphosphate) without de novo synthesis.
Identifier: GO:0044209
Synonyms: adenosine monophosphate salvage; AMP biosynthetic process via salvage pathway
Parent terms: is a AMP biosynthetic process; is a purine ribonucleotide salvage
